TMEM52B (Homo sapiens): relations recorded in curated interaction databases

TMEM52B interacts with ALG3 (IntAct/BioGRID) [PMID 32296183]; ANKRD13D (IntAct/BioGRID) [PMID 26186194, 28514442, 33961781]; APOD (IntAct/BioGRID) [PMID 32296183]; APOL2 (IntAct/BioGRID) [PMID 32296183]; APOL3 (IntAct/BioGRID) [PMID 32296183]; ATP2B4 (BioGRID) [PMID 26186194]; BET1 (IntAct/BioGRID) [PMID 32296183]; BMPR1A (IntAct/BioGRID) [PMID 28514442, 33961781]; BTN2A2 (IntAct/BioGRID) [PMID 32296183]; C1GALT1 (BioGRID) [PMID 32296183]; C3orf52 (IntAct/BioGRID) [PMID 32296183]; CACHD1 (IntAct/BioGRID) [PMID 28514442, 33961781]; CLDN19 (IntAct/BioGRID) [PMID 32296183]; CLDN4 (IntAct/BioGRID) [PMID 32296183]; CNIH1 (IntAct/BioGRID) [PMID 32296183]; CNIH3 (IntAct/BioGRID) [PMID 32296183]; CORO2A (BioGRID) [PMID 26186194]; CRYAA (BioGRID) [PMID 24453475]; CSGALNACT2 (IntAct/BioGRID) [PMID 32296183]; CUEDC1 (IntAct/BioGRID) [PMID 28514442]; DNAJC30 (IntAct/BioGRID) [PMID 32296183]; EHD4 (IntAct/BioGRID) [PMID 28514442]; ELAVL1 (BioGRID) [PMID 19322201]; EMD (IntAct/BioGRID) [PMID 32296183]; FCN1 (BioGRID) [PMID 26186194].
TMEM52B interacts with FLT4 (IntAct/BioGRID) [PMID 26186194, 28514442, 33961781]; FXYD3 (IntAct/BioGRID) [PMID 32296183]; GAST (IntAct/BioGRID) [PMID 32296183]; GPR25 (IntAct/BioGRID) [PMID 32296183]; GPR37L1 (IntAct/BioGRID) [PMID 32296183]; IGFBP5 (IntAct/BioGRID) [PMID 32296183]; INSIG2 (IntAct/BioGRID) [PMID 32296183]; ITGAM (IntAct/BioGRID) [PMID 32296183]; JAGN1 (IntAct/BioGRID) [PMID 32296183]; LHFPL5 (IntAct/BioGRID) [PMID 32296183]; LPAR3 (IntAct/BioGRID) [PMID 32296183]; LRBA (BioGRID) [PMID 26186194]; LTC4S (IntAct/BioGRID) [PMID 32296183]; MAL (IntAct/BioGRID) [PMID 32296183]; MARCHF2 (IntAct/BioGRID) [PMID 32296183]; MFAP3 (IntAct/BioGRID) [PMID 28514442, 33961781]; MIP (IntAct/BioGRID) [PMID 32296183]; MS4A13 (IntAct/BioGRID) [PMID 32296183]; MTMR1 (IntAct/BioGRID) [PMID 28514442, 33961781]; MYADM (IntAct/BioGRID) [PMID 28514442, 33961781]; NEDD4 (IntAct/BioGRID) [PMID 26186194, 28514442, 33961781]; NEDD4L (IntAct/BioGRID) [PMID 26186194, 28514442, 33961781]; NFRKB (IntAct/BioGRID) [PMID 28514442]; NINJ2 (IntAct/BioGRID) [PMID 32296183]; NRM (IntAct/BioGRID) [PMID 32296183].
TMEM52B interacts with NSG1 (IntAct/BioGRID) [PMID 32296183]; ORMDL1 (IntAct/BioGRID) [PMID 32296183]; OSBP (BioGRID) [PMID 33961781]; PEDS1 (BioGRID) [PMID 32296183]; PEDS1-UBE2V1 (BioGRID) [PMID 32296183]; PGAP2 (IntAct/BioGRID) [PMID 32296183]; PHLDB3 (IntAct/BioGRID) [PMID 28514442, 33961781]; PIK3CA (IntAct/BioGRID) [PMID 28514442, 33961781]; PIK3CB (IntAct/BioGRID) [PMID 28514442, 33961781]; PIK3R2 (IntAct/BioGRID) [PMID 28514442, 33961781]; PIK3R3 (IntAct/BioGRID) [PMID 28514442, 33961781]; PKP2 (IntAct/BioGRID) [PMID 28514442, 33961781]; PKP4 (IntAct/BioGRID) [PMID 28514442, 33961781]; PLN (IntAct/BioGRID) [PMID 32296183]; PLP1 (IntAct/BioGRID) [PMID 32296183]; PTPRD (IntAct/BioGRID) [PMID 28514442]; RAB6A (BioGRID) [PMID 26186194]; RHBDF2 (IntAct/BioGRID) [PMID 26186194, 28514442]; RHEB (IntAct/BioGRID) [PMID 28514442]; RTP2 (IntAct/BioGRID) [PMID 32296183]; SEC22A (IntAct/BioGRID) [PMID 32296183]; SERP1 (IntAct/BioGRID) [PMID 32296183]; SLC26A2 (IntAct/BioGRID) [PMID 28514442, 33961781]; SLC30A2 (IntAct/BioGRID) [PMID 32296183]; SLC30A8 (IntAct/BioGRID) [PMID 32296183].
TMEM52B interacts with SLC35A4 (IntAct/BioGRID) [PMID 32296183]; SLC35B4 (IntAct/BioGRID) [PMID 32296183]; SLC38A7 (IntAct/BioGRID) [PMID 32296183]; SMIM1 (IntAct/BioGRID) [PMID 32296183]; TAB1 (BioGRID) [PMID 26186194]; TF (IntAct/BioGRID) [PMID 32296183]; THAP11 (IntAct/BioGRID) [PMID 26186194, 28514442, 33961781]; TMEM100 (IntAct/BioGRID) [PMID 32296183]; TMEM107 (IntAct/BioGRID) [PMID 32296183]; TMEM109 (IntAct/BioGRID) [PMID 32296183]; TMEM128 (IntAct/BioGRID) [PMID 32296183]; TMEM147 (IntAct/BioGRID) [PMID 32296183]; TMEM14C (IntAct/BioGRID) [PMID 32296183]; TMEM203 (IntAct/BioGRID) [PMID 32296183]; TMEM205 (IntAct/BioGRID) [PMID 26186194, 28514442, 33961781]; TMEM218 (IntAct/BioGRID) [PMID 32296183]; TMEM267 (IntAct/BioGRID) [PMID 32296183]; TMEM50B (IntAct/BioGRID) [PMID 32296183]; TMEM54 (IntAct/BioGRID) [PMID 32296183]; TMEM60 (IntAct/BioGRID) [PMID 32296183]; TMEM86B (IntAct/BioGRID) [PMID 32296183]; TMEM97 (IntAct/BioGRID) [PMID 32296183]; TMUB2 (IntAct/BioGRID) [PMID 32296183]; TRAM1L1 (IntAct/BioGRID) [PMID 32296183]; TRARG1 (BioGRID) [PMID 32296183].
TMEM52B interacts with UBE2V1 (BioGRID) [PMID 32296183]; VAMP3 (IntAct/BioGRID) [PMID 32296183]; VAMP5 (IntAct/BioGRID) [PMID 32296183]; WDR44 (BioGRID) [PMID 26186194, 33961781]; ZDHHC15 (IntAct/BioGRID) [PMID 32296183]; ZDHHC9 (IntAct/BioGRID) [PMID 26186194, 28514442].